# cfa-miR-29a

Organism: Canis lupus familiaris
Source: miRDB v6.0
Method: targets predicted by MirTarget, scored from 50 to 100; a score above 80 is most likely real

Predicted targets, score 80 to 90 (66):
ABCE1, ABHD10, ADAMTS6, ANTXR2, ATP1B4, C1QTNF6, CA3, CEP68, COL11A1, COL22A1, CREB5, CYB5R1, DDRGK1, DGKD, DOLPP1, DPYSL5, ELF2, ERGIC2, FAM193B, FEM1B, FUBP1, GCSH, GJC3, GTF3C4, IFI30,
IMMP2L, INTS14, LOC102153214, LOXL2, LPL, MAPRE1, MCL1, MORF4L2, NAV1, NFIA, NKAPD1, NKAPL, PALM, PAN2, PARD3B, PMP22, POGLUT2, PPIC, PXYLP1, RARB, RLF, SAMTOR, SGK1, SLC9C2, SMIM17,
SPARC, SPPL2B, SYT16, TARBP1, TFAP2C, TFEB, TIMM8B, TMEM178B, TNFRSF1A, TRIM63, ZBTB5, ZFP36L1, ZHX3, ZMYM2, ZNF469, ZNF512B

Predicted targets, score 90 to 100 (38):
- SH3PXD2A (SH3 and PX domains 2A)
- CCNT2 (cyclin T2)
- AKT3 (AKT serine/threonine kinase 3)
- NASP (nuclear autoantigenic sperm protein)
- DHX57 (DExH-box helicase 57)
- KMT5C (lysine methyltransferase 5C)
- HBP1 (HMG-box transcription factor 1)
- LOC611215 (eukaryotic translation initiation factor 4E type 2-like)
- REST (RE1 silencing transcription factor)
- ZNF346 (zinc finger protein 346)
- HMCN1 (hemicentin 1)
- MFAP3 (microfibril associated protein 3)
- FBN1 (fibrillin 1)
- NAV3 (neuron navigator 3)
- ERCC6 (ERCC excision repair 6, chromatin remodeling factor)
- COL5A2 (collagen type V alpha 2 chain)
- SLC5A8 (solute carrier family 5 member 8)
- MAP6 (microtubule associated protein 6)
- ROBO1 (roundabout guidance receptor 1)
- CMSS1 (cms1 ribosomal small subunit homolog)
- PDIK1L (PDLIM1 interacting kinase 1 like)
- BRWD3 (bromodomain and WD repeat domain containing 3)
- RAB30 (RAB30, member RAS oncogene family)
- NEXMIF (neurite extension and migration factor)
- TET2 (tet methylcytosine dioxygenase 2)
- COL5A3 (collagen type V alpha 3 chain)
- COL3A1 (collagen type III alpha 1 chain)
- IREB2 (iron responsive element binding protein 2)
- ADAMTS17 (ADAM metallopeptidase with thrombospondin type 1 motif 17)
- LYSMD1 (LysM domain containing 1)
- EIF4E2 (eukaryotic translation initiation factor 4E family member 2)
- COL2A1 (collagen type II alpha 1 chain)
- NSD1 (nuclear receptor binding SET domain protein 1)
- PURG (purine rich element binding protein G)
- VEGFA (vascular endothelial growth factor A)
- FAM241A (family with sequence similarity 241 member A)
- STARD8 (StAR related lipid transfer domain containing 8)
- COL15A1 (collagen type XV alpha 1 chain)

Transcript models since retired from RefSeq, score 80 or more (186):
XM_535985, XM_014122104, XM_005636674, XM_005633934, XM_014119048, XM_005624930, XM_547496, XM_014117215, XM_014122105, XM_014119351, XM_005640969, XM_014111599, XM_014119046, XM_014114884, XM_014118255, XM_005637483, XM_546859, XM_014117435, XM_014110625, XM_005629410, XM_014106825, XM_014111856, XM_014115248, XM_014110050, XM_005622209,
XM_005631787, XM_014121404, XM_536371, XM_014107642, XM_014121401, XM_005624931, XM_005633433, XM_005629057, XM_005632029, XM_005638526, XM_014117153, XM_005635201, XM_843488, XM_014120226, XM_005627829, XM_536508, XM_005622447, XM_014107270, XM_014109754, XM_014121403, XM_005619773, XM_005641435, XM_014113733, XM_014107640, XM_545466,
XM_014118854, XM_014121402, XM_005629889, XM_005622592, XM_005629564, XM_005619169, XM_005635868, XM_014119047, XM_014107177, XM_005640091, XM_005625347, XM_014107553, XM_014110036, XM_005617441, XM_014117216, XM_014121405, XM_014117116, XM_014114882, XM_014114879, XM_014117154, XM_014118822, XM_014106444, XM_005619149, XM_014107641, XM_014119049,
XM_014109756, XM_014107637, XM_014116665, XM_014110962, XM_532888, XM_014106319, XM_014113736, XM_014107636, XM_005625192, XM_537978, XM_014115679, XM_005634516, XM_850887, XM_014107638, XM_014109753, XM_014118897, XM_014112975, XM_014117576, XM_005616194, XM_005635321, XM_014114881, XM_014119805, XM_005629178, XM_005640090, XM_005638752,
XM_544814, XM_014118429, XM_014111994, XM_014113700, XM_003432525, XM_541630, XM_005640970, XM_014110587, XM_003638950, XM_005635257, XM_535503, XM_014119347, XM_005641438, XM_005641194, XM_005633296, XM_014110588, XM_014112976, XM_014113734, XM_005619167, XM_014109751, XM_014113732, XM_005633814, XM_005639833, XM_005622446, XM_849227,
XM_005632303, XM_005641507, XM_014114800, XM_014109752, XM_005619772, XM_014118855, XM_014113417, XM_014114885, XM_545371, XM_014119062, XM_014114886, XM_014113735, XM_014107634, XM_014112382, XM_014109973, XM_014116839, XM_014108721, XM_005622595, XM_005638474, XM_005619168, XM_014111710, XM_005636000, XM_014115719, XM_014108722, XM_005625595,
XM_014109750, XM_005629738, XM_005632302, XM_005638751, XM_014107178, XM_005622448, XM_005627328, XM_005631784, XM_014108244, XM_005632028, XM_005635322, XM_014108724, XM_014114880, XM_014106920, XM_014114883, XM_005631782, XM_005621852, XM_532635, XM_014109378, XM_014112989, XM_005631785, XM_014113731, XM_005619165, XM_539791, XM_014111857,
XM_003435234, XM_005630214, XM_014108913, XM_014110589, XM_014110961, XM_014108912, XM_005621853, XM_014107635, XM_014115955, XM_005622157, XM_014117217
